Pathway: Transaldolase Deficiency
Species: Rattus norvegicus
Database: SMPDB, Enrichment Map gene sets
Identifier: SMP0000520
Note: members projected from human orthologs

Genes (13):
- Aldoa (aldolase, fructose-bisphosphate A)
- Fbp1 (fructose-bisphosphatase 1)
- G6pd (glucose-6-phosphate dehydrogenase)
- Gpi (glucose-6-phosphate isomerase)
- Pfkl (phosphofructokinase, liver type)
- Pgls (6-phosphogluconolactonase)
- Pgm1 (phosphoglucomutase 1)
- Prps1l1 (phosphoribosyl pyrophosphate synthetase 1-like 1)
- Rbks (ribokinase)
- Rpe (ribulose-5-phosphate-3-epimerase)
- Rpia (ribose 5-phosphate isomerase A)
- Taldo1 (transaldolase 1)
- Tkt (transketolase)
